Odontohypophosphatasia
Homo sapiens, Rat Genome Database disease ontology annotations

Identifier: DOID:9001292
Parent terms: is a hypophosphatasia; is a Tooth Demineralization
Evidence codes: IAGP association of genotype and phenotype

Genes annotated directly (1):
- ALPL (alkaline phosphatase, biomineralization associated): IAGP from ClinVar PMID:10094560; IAGP from ClinVar PMID:10332035; IAGP from ClinVar PMID:10679946; 1 more
